Structure: ABalpappaap
Species: Caenorhabditis elegans
Database: Alliance of Genome Resources curated wild-type expression
Description: embryonic cell
Identifier: WBbt:0006431
Parent terms: is a embryonic cell

Genes expressed here (2):
- egl-18 (Putative transcription factor egl-18): (Nematoda Life Stage, in situ reporter) PMID:11532911
- elt-6 (Transcription factor elt-6): (Nematoda Life Stage, in situ reporter) PMID:11532911
